familial restrictive cardiomyopathy 6
Drosophila melanogaster, Alliance of Genome Resources disease annotations

A restrictive cardiomyopathy characterized by prenatal onset of severe restrictive cardiomyopathy predominantly involving the right ventricle, resulting in irreversible heart failure and early death that has material basis in compound heterozygous mutation in the KIF20A gene on chromosome 5q31.

Identifier: DOID:0061025
Synonyms: KIF20A-RELATED CONDITION; RCM6; restrictive cardiomyopathy 6
Parent terms: is a autosomal recessive disease; is a restrictive cardiomyopathy
Evidence codes: IEA electronic annotation

Associated genes (1):
- sub (subito): implicated via orthology, IEA based on KIF20A (Hsa)
